Organism: Homo sapiens
Source: xCell

Signature 1 from BLUEPRINT (13):
PTGDR, ZMYND11, KLRD1, XCL1, AGK, IL18RAP, NCR1, DNAJB14, CD244, PTPN4, SACM1L, TKTL1, FASLG

Signature 2 from BLUEPRINT (36):
- PTGDR (prostaglandin D2 receptor)
- STX8 (syntaxin 8)
- TKTL1 (transketolase like 1)
- SACM1L (SAC1 like phosphatidylinositide phosphatase)
- HIPK1 (homeodomain interacting protein kinase 1)
- TNFSF11 (TNF superfamily member 11)
- ZNF264 (zinc finger protein 264)
- TBX21 (T-box transcription factor 21)
- KLRD1 (killer cell lectin like receptor D1)
- IL2RB (interleukin 2 receptor subunit beta)
- PJA2 (praja ring finger ubiquitin ligase 2)
- GZMM (granzyme M)
- MAP3K7 (mitogen-activated protein kinase kinase kinase 7)
- ARPC5L (actin related protein 2/3 complex subunit 5 like)
- GNLY (granulysin)
- XCL1 (X-C motif chemokine ligand 1)
- GZMB (granzyme B)
- NCR1 (natural cytotoxicity triggering receptor 1)
- PRF1 (perforin 1)
- ZBTB1 (zinc finger and BTB domain containing 1)
- FIP1L1 (factor interacting with PAPOLA and CPSF1)
- AGK (acylglycerol kinase)
- FASLG (Fas ligand)
- RAB14 (RAB14, member RAS oncogene family)
- KPNB1 (karyopherin subunit beta 1)
- CX3CR1 (C-X3-C motif chemokine receptor 1)
- IL18RAP (interleukin 18 receptor accessory protein)
- PTPN4 (protein tyrosine phosphatase non-receptor type 4)
- DNAJB14 (DnaJ heat shock protein family (Hsp40) member B14)
- STAG2 (STAG2 cohesin complex component)
- MAPK1 (mitogen-activated protein kinase 1)
- ZMYND11 (zinc finger MYND-type containing 11)
- BRD2 (bromodomain containing 2)
- MED1 (mediator complex subunit 1)
- CD244 (CD244 molecule)
- HELZ (helicase with zinc finger)

Signature 3 from BLUEPRINT (25):
- AGK (acylglycerol kinase)
- CD244 (CD244 molecule)
- CD247 (CD247 molecule)
- CTSW (cathepsin W)
- CX3CR1 (C-X3-C motif chemokine receptor 1)
- DNAJB14 (DnaJ heat shock protein family (Hsp40) member B14)
- FASLG (Fas ligand)
- GNLY (granulysin)
- GZMB (granzyme B)
- HIPK1 (homeodomain interacting protein kinase 1)
- IL18RAP (interleukin 18 receptor accessory protein)
- IL2RB (interleukin 2 receptor subunit beta)
- KLRD1 (killer cell lectin like receptor D1)
- LTA (lymphotoxin alpha)
- NCR1 (natural cytotoxicity triggering receptor 1)
- PRF1 (perforin 1)
- PTGDR (prostaglandin D2 receptor)
- PTPN4 (protein tyrosine phosphatase non-receptor type 4)
- SACM1L (SAC1 like phosphatidylinositide phosphatase)
- TBX21 (T-box transcription factor 21)
- TKTL1 (transketolase like 1)
- TNFSF11 (TNF superfamily member 11)
- XCL1 (X-C motif chemokine ligand 1)
- ZMYND11 (zinc finger MYND-type containing 11)
- ZNF426 (zinc finger protein 426)

Signature 1 from FANTOM (15):
- CD160 (CD160 molecule)
- CD247 (CD247 molecule)
- CX3CR1 (C-X3-C motif chemokine receptor 1)
- FASLG (Fas ligand)
- GNLY (granulysin)
- GRIK4 (glutamate ionotropic receptor kainate type subunit 4)
- GZMB (granzyme B)
- IL2RB (interleukin 2 receptor subunit beta)
- LIM2 (lens intrinsic membrane protein 2)
- NCR1 (natural cytotoxicity triggering receptor 1)
- NMUR1 (neuromedin U receptor 1)
- PRF1 (perforin 1)
- PTGDR (prostaglandin D2 receptor)
- TBX21 (T-box transcription factor 21)
- TKTL1 (transketolase like 1)

Signature 2 from FANTOM (8):
- PTGDR (prostaglandin D2 receptor)
- NCR1 (natural cytotoxicity triggering receptor 1)
- SACM1L (SAC1 like phosphatidylinositide phosphatase)
- IL2RB (interleukin 2 receptor subunit beta)
- DNAJB14 (DnaJ heat shock protein family (Hsp40) member B14)
- XCL1 (X-C motif chemokine ligand 1)
- IL18RAP (interleukin 18 receptor accessory protein)
- ARPC5L (actin related protein 2/3 complex subunit 5 like)

Signature 3 from FANTOM (8):
CD160, GNLY, GZMB, IL2RB, LIM2, NCR1, NMUR1, PTGDR

Signature 1 from HPCA (51):
HIPK1, GZMB, GOLGA4, SUPV3L1, UBE2Q1, GZMM, PRDX6, NCR3, SON, IFNG, DR1, H3C1, NCR1, TBCC, PTGDR, MLH1, LAG3, GPATCH8, CDKN2AIP, GNA13, BAD, C1orf174, ASTE1, CD247, GIPR,
NKG7, ANKRD11, NMUR1, SEPTIN7, PRDM2, SF3B4, NFE2L2, HNRNPL, TSTD2, AMZ2, PRF1, THAP1, XCL1, TBX21, CHRNE, OSBPL7, YAF2, MGAT2, KLRG1, DNAJB14, PRKAG1, NEK1, RBM25, PPP2CA, GZMH,
DNAJC2

Signature 2 from HPCA (37):
- ALG13 (ALG13 UDP-N-acetylglucosaminyltransferase subunit)
- AMZ2 (archaelysin family metallopeptidase 2)
- ASTE1 (asteroid structure-specific endonuclease 1)
- BAD (BCL2 associated agonist of cell death)
- CHRNE (cholinergic receptor nicotinic epsilon subunit)
- COQ10B (coenzyme Q10B)
- CTSW (cathepsin W)
- DR1 (down-regulator of transcription 1)
- FBXW4 (F-box and WD repeat domain containing 4)
- GIPR (gastric inhibitory polypeptide receptor)
- GNLY (granulysin)
- GOLGA4 (golgin A4)
- GTF3C1 (general transcription factor IIIC subunit 1)
- GZMH (granzyme H)
- H3C1 (H3 clustered histone 1)
- HIPK1 (homeodomain interacting protein kinase 1)
- IFNG (interferon gamma)
- IL18RAP (interleukin 18 receptor accessory protein)
- IL21R (interleukin 21 receptor)
- KLRD1 (killer cell lectin like receptor D1)
- LAG3 (lymphocyte activating 3)
- LEMD3 (LEM domain containing 3)
- MGAT2 (alpha-1,6-mannosyl-glycoprotein 2-beta-N-acetylglucosaminyltransferase)
- NCR1 (natural cytotoxicity triggering receptor 1)
- NKG7 (natural killer cell granule protein 7)
- NMUR1 (neuromedin U receptor 1)
- PPP2CA (protein phosphatase 2 catalytic subunit alpha)
- PTGDR (prostaglandin D2 receptor)
- RBM39 (RNA binding motif protein 39)
- RGS9 (regulator of G protein signaling 9)
- RSRC2 (arginine and serine rich coiled-coil 2)
- SUPV3L1 (Suv3 like RNA helicase)
- TBX21 (T-box transcription factor 21)
- TSPYL1 (TSPY like 1)
- TUT4 (terminal uridylyl transferase 4)
- WBP11 (WW domain binding protein 11)
- XCL1 (X-C motif chemokine ligand 1)

Signature 3 from HPCA (39):
- NCR3 (natural cytotoxicity triggering receptor 3)
- DR1 (down-regulator of transcription 1)
- NEK1 (NIMA related kinase 1)
- SF3B4 (splicing factor 3b subunit 4)
- PRF1 (perforin 1)
- PTGDR (prostaglandin D2 receptor)
- GPATCH8 (G-patch domain containing 8)
- PRKAG1 (protein kinase AMP-activated non-catalytic subunit gamma 1)
- AMZ2 (archaelysin family metallopeptidase 2)
- YAF2 (YY1 associated factor 2)
- GGPS1 (geranylgeranyl diphosphate synthase 1)
- CDKN2AIP (CDKN2A interacting protein)
- IFNG (interferon gamma)
- H3C1 (H3 clustered histone 1)
- XCL1 (X-C motif chemokine ligand 1)
- TBCC (tubulin folding cofactor C)
- SEPTIN7 (septin 7)
- CD247 (CD247 molecule)
- SBF1 (SET binding factor 1)
- GIPR (gastric inhibitory polypeptide receptor)
- THAP1 (THAP domain containing 1)
- PRDX6 (peroxiredoxin 6)
- WDR45 (WD repeat domain 45)
- NMUR1 (neuromedin U receptor 1)
- CHRNE (cholinergic receptor nicotinic epsilon subunit)
- OSBPL7 (oxysterol binding protein like 7)
- NCR1 (natural cytotoxicity triggering receptor 1)
- HNRNPL (heterogeneous nuclear ribonucleoprotein L)
- NKG7 (natural killer cell granule protein 7)
- IL21R (interleukin 21 receptor)
- ZBTB39 (zinc finger and BTB domain containing 39)
- IL2RB (interleukin 2 receptor subunit beta)
- BAD (BCL2 associated agonist of cell death)
- MLH1 (mutL homolog 1)
- TBX21 (T-box transcription factor 21)
- ASTE1 (asteroid structure-specific endonuclease 1)
- CCL4 (C-C motif chemokine ligand 4)
- TSTD2 (thiosulfate sulfurtransferase like domain containing 2)
- UBE2Q1 (ubiquitin conjugating enzyme E2 Q1)

Signature 1 from IRIS (13):
AGK CD244 DNAJB14 FASLG IL18RAP KLRD1 NCR1 PTGDR PTPN4 SACM1L TKTL1 XCL1 ZMYND11

Signature 2 from IRIS (19):
- DNAJB14 (DnaJ heat shock protein family (Hsp40) member B14)
- PTPN4 (protein tyrosine phosphatase non-receptor type 4)
- AGK (acylglycerol kinase)
- CTSW (cathepsin W)
- ZMYND11 (zinc finger MYND-type containing 11)
- CD244 (CD244 molecule)
- MED1 (mediator complex subunit 1)
- NCR1 (natural cytotoxicity triggering receptor 1)
- XCL1 (X-C motif chemokine ligand 1)
- IL18RAP (interleukin 18 receptor accessory protein)
- TKTL1 (transketolase like 1)
- GZMM (granzyme M)
- ZNF264 (zinc finger protein 264)
- SACM1L (SAC1 like phosphatidylinositide phosphatase)
- KLRD1 (killer cell lectin like receptor D1)
- FASLG (Fas ligand)
- PTGDR (prostaglandin D2 receptor)
- CX3CR1 (C-X3-C motif chemokine receptor 1)
- TNFSF11 (TNF superfamily member 11)

Signature 3 from IRIS (8):
- DNAJB14 (DnaJ heat shock protein family (Hsp40) member B14)
- IL18RAP (interleukin 18 receptor accessory protein)
- KLRD1 (killer cell lectin like receptor D1)
- NCR1 (natural cytotoxicity triggering receptor 1)
- PTGDR (prostaglandin D2 receptor)
- PTPN4 (protein tyrosine phosphatase non-receptor type 4)
- TKTL1 (transketolase like 1)
- XCL1 (X-C motif chemokine ligand 1)

Signature 1 from NOVERSHTERN (8):
- ASTE1 (asteroid structure-specific endonuclease 1)
- CHRNE (cholinergic receptor nicotinic epsilon subunit)
- GIPR (gastric inhibitory polypeptide receptor)
- H3C1 (H3 clustered histone 1)
- IFNG (interferon gamma)
- NCR1 (natural cytotoxicity triggering receptor 1)
- NMUR1 (neuromedin U receptor 1)
- TBX21 (T-box transcription factor 21)

Signature 2 from NOVERSHTERN (9):
PRKAG1, H3C1, IFNG, NCR1, ASTE1, NMUR1, GIPR, CHRNE, AMZ2

Signature 3 from NOVERSHTERN (9):
- CD160 (CD160 molecule)
- GNLY (granulysin)
- GZMB (granzyme B)
- GZMH (granzyme H)
- KLRD1 (killer cell lectin like receptor D1)
- NCR1 (natural cytotoxicity triggering receptor 1)
- NMUR1 (neuromedin U receptor 1)
- PRF1 (perforin 1)
- TBX21 (T-box transcription factor 21)

Cell type: NK cells
